GO term: L-aspartate:2-oxoglutarate transaminase activity
Species: Sus scrofa
Database: Gene Ontology annotations
Description: Catalysis of the reaction: L-aspartate + 2-oxoglutarate = oxaloacetate + L-glutamate.
Identifier: GO:0004069
Synonyms: L-aspartate:2-oxoglutarate aminotransferase activity
Parent terms: is a amino acid transaminase activity
Aspect: molecular function
Evidence codes: EXP inferred from experiment; IBA biological aspect of ancestor; IEA electronic annotation; ISS sequence or structural similarity

Genes annotated directly (3):
- GOT1 (glutamic-oxaloacetic transaminase 1): enables, EXP PMID:4634443; IEA; ISS; IBA
- GOT1L1 (glutamic-oxaloacetic transaminase 1 like 1): enables, IEA; IBA
- GOT2 (glutamic-oxaloacetic transaminase 2): enables, IEA; ISS; IBA
